Organism: Rattus norvegicus
Source: PathWhiz, Enrichment Map gene sets
Note: members projected from human orthologs

Genes (29):
- Nr3c2 (nuclear receptor subfamily 3, group C, member 2)
- Slc38a4 (solute carrier family 38, member 4)
- Scnn1g (sodium channel epithelial 1 subunit gamma)
- Clcnkb (chloride voltage-gated channel Kb)
- Slc1a1 (solute carrier family 1 member 1)
- Slc7a9 (solute carrier family 7 member 9)
- Atp1b2 (ATPase Na+/K+ transporting subunit beta 2)
- Slc14a2 (solute carrier family 14 member 2)
- Slc3a2 (solute carrier family 3 member 2)
- Atp1a4 (ATPase Na+/K+ transporting subunit alpha 4)
- Slc7a7 (solute carrier family 7 member 7)
- Slc3a1 (solute carrier family 3 member 1)
- Atp1b3 (ATPase Na+/K+ transporting subunit beta 3)
- Slc6a20a (solute carrier family 6 member 20a)
- Slc22a6 (solute carrier family 22 member 6)
- Atp1a3 (ATPase Na+/K+ transporting subunit alpha 3)
- Slc22a2 (solute carrier family 22 member 2)
- Atp1a1 (ATPase Na+/K+ transporting subunit alpha 1)
- Slc12a3 (solute carrier family 12 member 3)
- Atp1a2 (ATPase Na+/K+ transporting subunit alpha 2)
- Slc7a6 (solute carrier family 7 member 6)
- Atp1b1 (ATPase Na+/K+ transporting subunit beta 1)
- Scnn1b (sodium channel epithelial 1 subunit beta)
- Scnn1a (sodium channel epithelial 1 subunit alpha)
- Fxyd2 (FXYD domain-containing ion transport regulator 2)
- Slc7a5 (solute carrier family 7 member 5)
- Slc12a6 (solute carrier family 12, member 6)
- Slc12a1 (solute carrier family 12 member 1)
- Slc7a8 (solute carrier family 7 member 8)

Pathway: Polythiazide Action Pathway
Identifier: PW000326
